# FSD2

Organism: Homo sapiens
Source: miEAA, NPInter mature

microRNAs (3):
hsa-miR-142-3p, hsa-miR-340-3p, hsa-miR-5590-3p
